Organism: Homo sapiens
Source: miEAA, GO Annotations indirect mature

microRNAs (1604):
hsa-miR-1226-3p, hsa-miR-4795-5p, hsa-miR-6741-5p, hsa-miR-15b-5p, hsa-miR-4483, hsa-miR-495-3p, hsa-miR-4732-5p, hsa-miR-4439, hsa-miR-6735-3p, hsa-miR-3680-5p, hsa-miR-4721, hsa-miR-4436a, hsa-miR-514b-5p, hsa-miR-3650, hsa-miR-6856-5p, hsa-miR-4673, hsa-miR-379-5p, hsa-miR-524-3p, hsa-miR-6770-5p, hsa-miR-338-3p, hsa-miR-6733-5p, hsa-miR-381-5p, hsa-miR-654-3p, hsa-miR-3124-3p, hsa-miR-8082,
hsa-miR-491-5p, hsa-miR-1538, hsa-miR-3666, hsa-miR-196b-5p, hsa-miR-342-3p, hsa-miR-7976, hsa-miR-3127-5p, hsa-miR-6085, hsa-miR-6743-5p, hsa-miR-627-5p, hsa-miR-4520-3p, hsa-miR-500b-3p, hsa-miR-4649-3p, hsa-miR-6878-3p, hsa-miR-4640-5p, hsa-miR-1270, hsa-miR-3182, hsa-miR-576-5p, hsa-miR-4268, hsa-miR-513a-5p, hsa-miR-4632-5p, hsa-miR-4707-3p, hsa-miR-548o-3p, hsa-miR-633, hsa-miR-302d-3p,
hsa-miR-8085, hsa-miR-3612, hsa-miR-6882-5p, hsa-miR-4761-3p, hsa-miR-548an, hsa-miR-520d-5p, hsa-miR-591, hsa-miR-6506-5p, hsa-miR-4324, hsa-let-7g-5p, hsa-miR-6764-5p, hsa-miR-15a-5p, hsa-miR-6510-5p, hsa-miR-148a-5p, hsa-miR-635, hsa-miR-222-5p, hsa-miR-3140-5p, hsa-miR-92b-3p, hsa-miR-5588-5p, hsa-miR-3689d, hsa-miR-190a-3p, hsa-miR-653-3p, hsa-let-7i-5p, hsa-miR-5197-5p, hsa-miR-122b-3p,
hsa-miR-511-3p, hsa-miR-8064, hsa-miR-3183, hsa-miR-6884-5p, hsa-miR-548az-5p, hsa-miR-525-5p, hsa-miR-4512, hsa-miR-3175, hsa-miR-937-5p, hsa-miR-2467-3p, hsa-miR-889-3p, hsa-miR-4289, hsa-miR-1266-3p, hsa-miR-378c, hsa-miR-1295a, hsa-miR-8053, hsa-miR-6871-3p, hsa-miR-520a-3p, hsa-miR-146a-5p, hsa-miR-6127, hsa-miR-4677-5p, hsa-miR-6813-5p, hsa-miR-30e-3p, hsa-miR-365a-3p, hsa-miR-2113,
hsa-miR-367-3p, hsa-miR-1185-1-3p, hsa-miR-3652, hsa-miR-548g-3p, hsa-miR-6879-5p, hsa-miR-7515, hsa-miR-30e-5p, hsa-miR-98-5p, hsa-miR-4795-3p, hsa-miR-658, hsa-miR-5572, hsa-miR-4802-3p, hsa-miR-552-3p, hsa-miR-4525, hsa-miR-145-5p, hsa-miR-8080, hsa-miR-6769a-5p, hsa-miR-515-5p, hsa-miR-3202, hsa-miR-7853-5p, hsa-miR-345-3p, hsa-miR-1286, hsa-miR-1233-5p, hsa-miR-4526, hsa-miR-4703-3p,
hsa-miR-340-3p, hsa-miR-4304, hsa-let-7g-3p, hsa-miR-186-5p, hsa-miR-6768-3p, hsa-miR-2115-5p, hsa-miR-4253, hsa-miR-513a-3p, hsa-miR-1227-3p, hsa-miR-302c-3p, hsa-miR-219a-1-3p, hsa-miR-6840-3p, hsa-miR-4300, hsa-miR-1245b-5p, hsa-miR-144-3p, hsa-miR-3197, hsa-miR-5000-5p, hsa-miR-4724-5p, hsa-miR-7156-3p, hsa-miR-6894-5p, hsa-miR-4773, hsa-miR-593-5p, hsa-miR-1972, hsa-miR-4712-3p, hsa-miR-7152-5p,
hsa-miR-6868-5p, hsa-miR-32-5p, hsa-miR-6800-3p, hsa-miR-4633-5p, hsa-miR-4319, hsa-miR-1200, hsa-miR-130a-3p, hsa-miR-4313, hsa-miR-4537, hsa-miR-3681-3p, hsa-miR-214-3p, hsa-miR-4680-5p, hsa-miR-4262, hsa-miR-6780b-3p, hsa-miR-4481, hsa-miR-100-5p, hsa-miR-512-5p, hsa-miR-103a-3p, hsa-miR-6769b-3p, hsa-miR-520a-5p, hsa-miR-5007-3p, hsa-miR-4294, hsa-miR-3150a-3p, hsa-miR-4471, hsa-miR-6804-3p,
hsa-miR-5087, hsa-miR-5580-3p, hsa-miR-6842-5p, hsa-miR-3185, hsa-miR-4255, hsa-miR-760, hsa-miR-6812-5p, hsa-miR-4290, hsa-miR-4424, hsa-miR-544b, hsa-miR-6835-5p, hsa-miR-6794-3p, hsa-miR-4418, hsa-miR-4742-3p, hsa-miR-6868-3p, hsa-miR-513b-5p, hsa-miR-765, hsa-miR-4694-3p, hsa-miR-491-3p, hsa-miR-4747-5p, hsa-miR-4455, hsa-miR-3934-3p, hsa-miR-4519, hsa-miR-4764-3p, hsa-miR-610,
hsa-miR-6132, hsa-miR-4486, hsa-miR-370-3p, hsa-miR-579-3p, hsa-miR-185-5p, hsa-miR-574-5p, hsa-miR-4423-5p, hsa-miR-4421, hsa-miR-5089-5p, hsa-miR-6508-5p, hsa-miR-224-3p, hsa-miR-548q, hsa-miR-2278, hsa-miR-1281, hsa-miR-6876-3p, hsa-miR-2392, hsa-miR-6895-5p, hsa-miR-382-5p, hsa-miR-320b, hsa-miR-548as-3p, hsa-miR-128-1-5p, hsa-miR-588, hsa-miR-4768-5p, hsa-miR-3170, hsa-miR-3187-5p,
hsa-miR-26a-2-3p, hsa-miR-636, hsa-miR-664a-3p, hsa-miR-3679-3p, hsa-miR-4456, hsa-miR-4678, hsa-miR-6811-3p, hsa-miR-548e-5p, hsa-miR-6516-5p, hsa-miR-625-3p, hsa-miR-5192, hsa-miR-4316, hsa-miR-92a-2-5p, hsa-miR-5680, hsa-miR-4685-5p, hsa-miR-1915-3p, hsa-miR-377-3p, hsa-miR-6765-5p, hsa-miR-100-3p, hsa-miR-3190-5p, hsa-miR-4690-3p, hsa-miR-3620-5p, hsa-miR-4498, hsa-miR-548g-5p, hsa-miR-4701-5p,
hsa-miR-6757-3p, hsa-miR-6843-3p, hsa-miR-423-3p, hsa-miR-1255a, hsa-miR-33a-5p, hsa-miR-197-3p, hsa-miR-6851-3p, hsa-miR-6881-5p, hsa-miR-7856-5p, hsa-miR-496, hsa-miR-6848-5p, hsa-miR-6825-5p, hsa-miR-6867-3p, hsa-miR-6798-5p, hsa-miR-8070, hsa-miR-5692c, hsa-miR-520h, hsa-miR-6830-5p, hsa-miR-4755-5p, hsa-miR-25-5p, hsa-miR-6779-5p, hsa-miR-586, hsa-miR-548f-3p, hsa-miR-141-5p, hsa-miR-5588-3p,
hsa-miR-598-3p, hsa-miR-1911-3p, hsa-miR-1253, hsa-miR-4663, hsa-miR-451a, hsa-miR-2355-3p, hsa-miR-644a, hsa-miR-6130, hsa-miR-6893-5p, hsa-miR-6752-5p, hsa-miR-6822-5p, hsa-miR-142-5p, hsa-miR-6845-5p, hsa-miR-4684-5p, hsa-miR-1827, hsa-miR-4320, hsa-miR-4733-5p, hsa-miR-5088-3p, hsa-miR-498-5p, hsa-miR-6763-5p, hsa-let-7f-2-3p, hsa-miR-5007-5p, hsa-miR-519c-5p, hsa-miR-3167, hsa-miR-3135b,
hsa-miR-149-3p, hsa-miR-7160-5p, hsa-miR-6811-5p, hsa-miR-3123, hsa-miR-4753-5p, hsa-miR-6513-3p, hsa-miR-548ac, hsa-miR-335-3p, hsa-miR-548aa, hsa-miR-3973, hsa-miR-6828-3p, hsa-miR-6757-5p, hsa-miR-4723-3p, hsa-miR-4760-3p, hsa-miR-1225-5p, hsa-miR-2277-3p, hsa-miR-6818-3p, hsa-miR-4770, hsa-miR-93-3p, hsa-miR-759, hsa-miR-1199-5p, hsa-miR-3692-3p, hsa-miR-4469, hsa-miR-3674, hsa-miR-1343-5p,
hsa-miR-4323, hsa-miR-503-3p, hsa-miR-519a-5p, hsa-miR-30d-5p, hsa-miR-564, hsa-miR-6865-5p, hsa-miR-432-3p, hsa-miR-8069, hsa-miR-616-5p, hsa-miR-5094, hsa-miR-4709-5p, hsa-miR-548aj-3p, hsa-miR-487a-3p, hsa-miR-4652-5p, hsa-miR-490-3p, hsa-miR-182-5p, hsa-miR-7112-3p, hsa-miR-4717-5p, hsa-miR-6794-5p, hsa-miR-216a-3p, hsa-miR-634, hsa-miR-1-5p, hsa-miR-1180-3p, hsa-miR-134-3p, hsa-miR-548ah-3p,
hsa-miR-32-3p, hsa-miR-548d-3p, hsa-miR-3166, hsa-miR-4763-3p, hsa-miR-4651, hsa-miR-4697-5p, hsa-miR-5582-5p, hsa-miR-519b-3p, hsa-miR-4533, hsa-miR-4441, hsa-miR-550b-2-5p, hsa-miR-28-5p, hsa-miR-4728-5p, hsa-miR-3675-3p, hsa-miR-5583-3p, hsa-miR-4765, hsa-miR-4762-3p, hsa-miR-374c-5p, hsa-miR-3688-3p, hsa-miR-545-5p, hsa-miR-4763-5p, hsa-let-7a-5p, hsa-miR-661, hsa-miR-29b-3p, hsa-miR-3148,
hsa-miR-1260b, hsa-miR-1914-5p, hsa-miR-5698, hsa-miR-5591-5p, hsa-miR-221-3p, hsa-miR-1291, hsa-miR-214-5p, hsa-miR-5700, hsa-miR-4280, hsa-miR-29b-1-5p, hsa-miR-6751-5p, hsa-miR-146a-3p, hsa-miR-4499, hsa-miR-3692-5p, hsa-miR-548x-5p, hsa-miR-3915, hsa-miR-6882-3p, hsa-miR-4478, hsa-miR-10b-5p, hsa-miR-6855-5p, hsa-miR-1294, hsa-miR-507, hsa-miR-3936, hsa-miR-6788-5p, hsa-miR-3065-5p,
hsa-miR-4279, hsa-miR-4710, hsa-miR-518f-5p, hsa-miR-543, hsa-miR-1257, hsa-miR-6832-3p, hsa-miR-374c-3p, hsa-miR-8055, hsa-miR-4729, hsa-miR-485-5p, hsa-miR-584-5p, hsa-miR-2681-5p, hsa-miR-24-3p, hsa-miR-548aq-3p, hsa-miR-4452, hsa-miR-548u, hsa-miR-4685-3p, hsa-miR-4726-3p, hsa-miR-8068, hsa-miR-4692, hsa-miR-4509, hsa-miR-557, hsa-miR-548au-3p, hsa-miR-3194-5p, hsa-miR-655-3p,
hsa-miR-4325, hsa-miR-4520-2-3p, hsa-miR-4263, hsa-miR-552-5p, hsa-miR-218-5p, hsa-miR-150-5p, hsa-miR-93-5p, hsa-miR-548n, hsa-miR-4699-5p, hsa-miR-4751, hsa-miR-8056, hsa-miR-4654, hsa-miR-4799-3p, hsa-miR-4638-5p, hsa-miR-6735-5p, hsa-miR-30a-3p, hsa-miR-3619-5p, hsa-miR-410-3p, hsa-miR-516b-5p, hsa-miR-4270, hsa-miR-3191-5p, hsa-miR-519d-3p, hsa-miR-3665, hsa-miR-107, hsa-miR-3927-3p,
hsa-miR-1292-3p, hsa-miR-193a-3p, hsa-miR-6783-5p, hsa-miR-3689a-3p, hsa-miR-4318, hsa-miR-1193, hsa-miR-7851-3p, hsa-miR-3116, hsa-let-7c-5p, hsa-miR-766-3p, hsa-miR-487b-5p, hsa-miR-767-3p, hsa-miR-3614-3p, hsa-miR-3677-5p, hsa-miR-6512-3p, hsa-miR-4511, hsa-miR-6792-5p, hsa-miR-1289, hsa-miR-33b-5p, hsa-miR-629-3p, hsa-miR-6716-5p, hsa-miR-4650-5p, hsa-miR-7843-5p, hsa-miR-629-5p, hsa-miR-218-1-3p,
hsa-miR-29a-3p, hsa-miR-6769b-5p, hsa-miR-505-3p, hsa-miR-4711-5p, hsa-miR-6726-5p, hsa-miR-3188, hsa-miR-4260, hsa-miR-6715a-3p, hsa-miR-3943, hsa-miR-1246, hsa-miR-590-3p, hsa-miR-181c-5p, hsa-miR-362-3p, hsa-miR-4716-5p, hsa-miR-5695, hsa-miR-4668-5p, hsa-miR-548am-3p, hsa-miR-3609, hsa-miR-222-3p, hsa-miR-494-3p, hsa-miR-372-3p, hsa-miR-642a-3p, hsa-miR-1910-5p, hsa-miR-3189-3p, hsa-miR-518e-5p,
hsa-miR-613, hsa-miR-891b, hsa-miR-454-5p, hsa-miR-3200-3p, hsa-miR-4704-3p, hsa-miR-3176, hsa-miR-374b-5p, hsa-miR-641, hsa-miR-4257, hsa-miR-935, hsa-miR-421, hsa-miR-5699-3p, hsa-miR-4475, hsa-miR-595, hsa-miR-4720-3p, hsa-miR-7107-5p, hsa-miR-509-3-5p, hsa-miR-3065-3p, hsa-miR-137-3p, hsa-miR-1252-3p, hsa-miR-6778-5p, hsa-miR-6880-5p, hsa-miR-6824-5p, hsa-miR-30c-1-3p, hsa-miR-5696,
hsa-miR-921, hsa-miR-8077, hsa-miR-6511a-5p, hsa-miR-184, hsa-miR-6769a-3p, hsa-miR-4476, hsa-miR-3142, hsa-miR-3657, hsa-miR-506-3p, hsa-miR-3667-5p, hsa-miR-4691-5p, hsa-miR-133a-5p, hsa-miR-6866-3p, hsa-miR-518a-5p, hsa-miR-2116-3p, hsa-miR-499b-5p, hsa-miR-6750-3p, hsa-miR-297, hsa-miR-4687-3p, hsa-miR-125a-3p, hsa-miR-6891-5p, hsa-let-7d-5p, hsa-miR-6134, hsa-miR-6731-5p, hsa-miR-4796-5p,
hsa-miR-626, hsa-miR-3907, hsa-miR-656-3p, hsa-miR-146b-5p, hsa-miR-1306-5p, hsa-let-7a-2-3p, hsa-miR-202-3p, hsa-miR-6864-5p, hsa-miR-1321, hsa-miR-331-5p, hsa-miR-2054, hsa-miR-558, hsa-miR-6849-3p, hsa-miR-22-3p, hsa-miR-4302, hsa-miR-873-5p, hsa-miR-3622b-3p, hsa-miR-6784-3p, hsa-miR-4738-3p, hsa-miR-4484, hsa-miR-4454, hsa-miR-4667-5p, hsa-miR-4639-3p, hsa-miR-4701-3p, hsa-miR-4252,
hsa-miR-20a-5p, hsa-miR-6813-3p, hsa-miR-4659a-3p, hsa-miR-30b-5p, hsa-miR-1302, hsa-miR-4742-5p, hsa-miR-548p, hsa-miR-650, hsa-miR-6792-3p, hsa-miR-6774-5p, hsa-miR-664b-3p, hsa-miR-764, hsa-miR-7854-3p, hsa-miR-6077, hsa-miR-548az-3p, hsa-miR-5583-5p, hsa-miR-6720-5p, hsa-miR-526b-3p, hsa-miR-7703, hsa-miR-4448, hsa-miR-4477a, hsa-miR-6756-5p, hsa-miR-6730-3p, hsa-miR-503-5p, hsa-miR-1303,
hsa-miR-1915-5p, hsa-miR-548e-3p, hsa-miR-663b, hsa-miR-376b-5p, hsa-miR-665, hsa-miR-331-3p, hsa-miR-8079, hsa-miR-6873-3p, hsa-miR-6875-5p, hsa-miR-424-5p, hsa-miR-3617-5p, hsa-miR-513c-3p, hsa-miR-6750-5p, hsa-miR-6839-3p, hsa-miR-5704, hsa-miR-193b-3p, hsa-miR-4766-5p, hsa-miR-1228-5p, hsa-miR-4480, hsa-miR-8089, hsa-miR-3661, hsa-miR-3912-3p, hsa-miR-548ar-3p, hsa-miR-516a-3p, hsa-miR-1224-3p,
hsa-miR-510-3p, hsa-miR-4437, hsa-miR-484, hsa-miR-211-3p, hsa-miR-4775, hsa-miR-15a-3p, hsa-miR-6801-5p, hsa-miR-6762-5p, hsa-miR-5189-5p, hsa-miR-6832-5p, hsa-miR-6720-3p, hsa-miR-6800-5p, hsa-miR-1285-3p, hsa-miR-449b-3p, hsa-miR-28-3p, hsa-miR-1265, hsa-miR-571, hsa-miR-3926, hsa-miR-185-3p, hsa-miR-7847-3p, hsa-miR-567, hsa-miR-5197-3p, hsa-miR-200b-5p, hsa-miR-4450, hsa-miR-6741-3p,
hsa-miR-1250-3p, hsa-miR-548aj-5p, hsa-miR-548k, hsa-miR-4496, hsa-miR-4529-5p, hsa-miR-596, hsa-miR-6515-5p, hsa-miR-4445-5p, hsa-miR-758-5p, hsa-miR-4505, hsa-miR-5703, hsa-miR-6788-3p, hsa-miR-573, hsa-miR-5000-3p, hsa-miR-6862-5p, hsa-miR-378i, hsa-miR-1226-5p, hsa-miR-216a-5p, hsa-miR-183-3p, hsa-miR-6722-3p, hsa-miR-3121-3p, hsa-miR-4716-3p, hsa-miR-7110-5p, hsa-miR-4776-3p, hsa-miR-4299,
hsa-miR-513c-5p, hsa-miR-1234-3p, hsa-miR-4425, hsa-miR-1305, hsa-miR-3180-5p, hsa-miR-519c-3p, hsa-miR-3152-3p, hsa-miR-452-5p, hsa-miR-4432, hsa-miR-1468-3p, hsa-miR-4281, hsa-miR-6829-5p, hsa-miR-6870-3p, hsa-miR-138-5p, hsa-miR-548ao-5p, hsa-miR-194-3p, hsa-miR-5702, hsa-miR-4447, hsa-miR-4273, hsa-miR-6791-5p, hsa-miR-296-5p, hsa-miR-126-3p, hsa-miR-145-3p, hsa-miR-199b-5p, hsa-miR-619-3p,
hsa-miR-1185-2-3p, hsa-miR-371a-5p, hsa-miR-6504-3p, hsa-miR-548a-3p, hsa-miR-340-5p, hsa-miR-600, hsa-miR-561-5p, hsa-miR-4309, hsa-miR-1247-3p, hsa-miR-6885-3p, hsa-miR-6890-5p, hsa-miR-508-5p, hsa-miR-1207-5p, hsa-miR-620, hsa-miR-3942-3p, hsa-miR-6738-3p, hsa-miR-6888-5p, hsa-miR-19a-3p, hsa-miR-142-3p, hsa-miR-3912-5p, hsa-miR-4713-5p, hsa-miR-6809-3p, hsa-miR-3154, hsa-miR-8081, hsa-let-7f-5p,
hsa-miR-5590-5p, hsa-miR-6842-3p, hsa-miR-488-3p, hsa-miR-668-3p, hsa-miR-4753-3p, hsa-miR-4726-5p, hsa-miR-4259, hsa-miR-6858-5p, hsa-miR-29c-3p, hsa-miR-106b-5p, hsa-miR-125a-5p, hsa-miR-6799-3p, hsa-miR-132-3p, hsa-miR-4472, hsa-miR-99b-5p, hsa-miR-192-5p, hsa-miR-215-5p, hsa-miR-4444, hsa-miR-4689, hsa-miR-4698, hsa-miR-302c-5p, hsa-miR-4801, hsa-miR-369-3p, hsa-miR-128-2-5p, hsa-miR-4524a-5p,
hsa-miR-6795-5p, hsa-miR-4510, hsa-miR-4789-5p, hsa-miR-6768-5p, hsa-miR-4748, hsa-miR-371a-3p, hsa-miR-3147, hsa-miR-6780a-3p, hsa-miR-605-3p, hsa-miR-362-5p, hsa-miR-3914, hsa-miR-361-5p, hsa-miR-4303, hsa-miR-326, hsa-miR-532-5p, hsa-miR-186-3p, hsa-miR-6790-3p, hsa-miR-500b-5p, hsa-miR-373-3p, hsa-miR-548j-3p, hsa-miR-9500, hsa-miR-8063, hsa-miR-7162-5p, hsa-miR-1307-3p, hsa-miR-6771-5p,
hsa-miR-578, hsa-miR-1228-3p, hsa-miR-4733-3p, hsa-miR-6728-5p, hsa-miR-4458, hsa-miR-6831-5p, hsa-miR-3660, hsa-miR-27a-5p, hsa-miR-6884-3p, hsa-miR-3173-3p, hsa-miR-3691-5p, hsa-miR-649, hsa-miR-504-5p, hsa-miR-6510-3p, hsa-miR-6833-3p, hsa-miR-744-5p, hsa-let-7b-5p, hsa-miR-30c-2-3p, hsa-miR-6876-5p, hsa-miR-6073, hsa-miR-520c-5p, hsa-miR-3922-3p, hsa-miR-548v, hsa-miR-4524a-3p, hsa-miR-6740-5p,
hsa-miR-4695-5p, hsa-miR-6747-5p, hsa-miR-3689b-3p, hsa-miR-133a-3p, hsa-miR-103b, hsa-miR-4731-5p, hsa-miR-454-3p, hsa-miR-6873-5p, hsa-miR-143-3p, hsa-miR-6129, hsa-miR-6866-5p, hsa-miR-16-5p, hsa-miR-2053, hsa-miR-6796-5p, hsa-miR-4745-5p, hsa-miR-612, hsa-miR-124-3p, hsa-miR-3125, hsa-miR-34a-3p, hsa-miR-1976, hsa-miR-4524b-5p, hsa-miR-4745-3p, hsa-miR-488-5p, hsa-miR-6836-5p, hsa-miR-5584-5p,
hsa-miR-1245a, hsa-miR-4422, hsa-miR-1825, hsa-miR-6841-3p, hsa-miR-3668, hsa-miR-27b-3p, hsa-miR-153-5p, hsa-miR-520c-3p, hsa-miR-4736, hsa-miR-1255b-5p, hsa-miR-4428, hsa-miR-3156-5p, hsa-miR-939-3p, hsa-miR-3137, hsa-miR-5195-3p, hsa-miR-8067, hsa-miR-5003-5p, hsa-miR-486-3p, hsa-miR-6860, hsa-miR-5193, hsa-miR-212-5p, hsa-miR-4435, hsa-miR-1238-5p, hsa-miR-6859-5p, hsa-miR-519b-5p,
hsa-miR-4464, hsa-miR-493-3p, hsa-miR-4664-5p, hsa-miR-499a-3p, hsa-miR-4530, hsa-miR-4287, hsa-miR-1237-3p, hsa-miR-3714, hsa-miR-373-5p, hsa-miR-5692a, hsa-miR-518d-5p, hsa-miR-556-5p, hsa-miR-6847-5p, hsa-miR-450a-2-3p, hsa-miR-548ap-3p, hsa-miR-181a-2-3p, hsa-miR-4516, hsa-miR-4693-5p, hsa-miR-5189-3p, hsa-miR-6771-3p, hsa-miR-1470, hsa-miR-562, hsa-miR-483-3p, hsa-miR-18a-5p, hsa-miR-34c-5p,
hsa-miR-339-5p, hsa-miR-548ay-3p, hsa-miR-4254, hsa-miR-149-5p, hsa-miR-3529-5p, hsa-miR-383-3p, hsa-miR-449a, hsa-miR-378b, hsa-miR-140-3p, hsa-miR-5100, hsa-miR-6749-3p, hsa-miR-5187-5p, hsa-miR-657, hsa-miR-625-5p, hsa-miR-378f, hsa-miR-1290, hsa-miR-4282, hsa-miR-7161-5p, hsa-miR-522-3p, hsa-miR-6081, hsa-miR-520b-3p, hsa-miR-3129-5p, hsa-miR-761, hsa-miR-4683, hsa-miR-5001-5p,
hsa-miR-5586-5p, hsa-miR-4779, hsa-miR-31-5p, hsa-miR-34b-3p, hsa-miR-204-3p, hsa-miR-4740-3p, hsa-miR-302b-3p, hsa-miR-7158-5p, hsa-miR-2052, hsa-miR-520d-3p, hsa-miR-4645-3p, hsa-miR-4741, hsa-miR-6721-5p, hsa-miR-378g, hsa-miR-126-5p, hsa-miR-4433a-3p, hsa-miR-8071, hsa-miR-605-5p, hsa-miR-128-3p, hsa-miR-3173-5p, hsa-miR-4638-3p, hsa-miR-320a-3p, hsa-miR-6824-3p, hsa-miR-219b-3p, hsa-miR-148b-5p,
hsa-miR-6883-5p, hsa-miR-6089, hsa-miR-3934-5p, hsa-miR-2355-5p, hsa-miR-6775-3p, hsa-miR-6083, hsa-miR-519a-3p, hsa-miR-1323, hsa-miR-30a-5p, hsa-miR-6074, hsa-miR-1276, hsa-miR-10a-5p, hsa-miR-561-3p, hsa-miR-409-3p, hsa-miR-129-5p, hsa-miR-1298-3p, hsa-miR-6509-5p, hsa-miR-181b-5p, hsa-miR-4782-3p, hsa-miR-6079, hsa-miR-4671-3p, hsa-miR-6867-5p, hsa-miR-522-5p, hsa-miR-3689c, hsa-miR-4688,
hsa-miR-940, hsa-miR-4433b-3p, hsa-miR-195-5p, hsa-miR-6088, hsa-miR-3128, hsa-miR-9-5p, hsa-miR-148a-3p, hsa-miR-3659, hsa-miR-6751-3p, hsa-miR-6803-5p, hsa-miR-6851-5p, hsa-miR-520e-3p, hsa-miR-548s, hsa-miR-769-5p, hsa-miR-924, hsa-miR-2114-5p, hsa-miR-7157-5p, hsa-miR-592, hsa-miR-19b-3p, hsa-miR-3122, hsa-miR-3945, hsa-miR-642b-3p, hsa-miR-5585-5p, hsa-miR-6802-5p, hsa-miR-6508-3p,
hsa-miR-3664-3p, hsa-miR-6846-5p, hsa-miR-4799-5p, hsa-miR-324-3p, hsa-miR-18b-3p, hsa-miR-6844, hsa-miR-188-5p, hsa-miR-1229-3p, hsa-miR-4423-3p, hsa-miR-4482-3p, hsa-miR-6871-5p, hsa-miR-4727-3p, hsa-miR-122-3p, hsa-miR-1914-3p, hsa-miR-4739, hsa-miR-7977, hsa-miR-500a-3p, hsa-miR-587, hsa-miR-5010-5p, hsa-miR-323a-5p, hsa-miR-1292-5p, hsa-miR-3189-5p, hsa-miR-6742-3p, hsa-miR-609, hsa-miR-708-5p,
hsa-miR-4772-5p, hsa-miR-34b-5p, hsa-miR-378d, hsa-miR-1252-5p, hsa-miR-6810-5p, hsa-miR-1227-5p, hsa-miR-5692b, hsa-miR-3919, hsa-miR-532-3p, hsa-miR-375-3p, hsa-miR-4693-3p, hsa-miR-5580-5p, hsa-miR-5190, hsa-miR-192-3p, hsa-miR-17-3p, hsa-miR-1205, hsa-miR-1279, hsa-miR-3925-5p, hsa-miR-1537-3p, hsa-miR-425-3p, hsa-miR-199a-3p, hsa-miR-890, hsa-miR-330-3p, hsa-miR-6870-5p, hsa-miR-450b-5p,
hsa-miR-1261, hsa-miR-4737, hsa-miR-3978, hsa-miR-3605-5p, hsa-miR-4438, hsa-miR-20b-5p, hsa-miR-7845-5p, hsa-miR-7110-3p, hsa-miR-6760-5p, hsa-miR-548ai, hsa-miR-548t-5p, hsa-miR-1236-5p, hsa-miR-6503-3p, hsa-miR-4650-3p, hsa-miR-4777-5p, hsa-miR-5195-5p, hsa-miR-3613-3p, hsa-miR-4328, hsa-miR-378a-5p, hsa-miR-1249-5p, hsa-miR-3622b-5p, hsa-miR-99a-5p, hsa-miR-92a-1-5p, hsa-miR-5186, hsa-miR-4662b,
hsa-miR-4735-5p, hsa-miR-4728-3p, hsa-miR-6728-3p, hsa-miR-520f-5p, hsa-miR-6513-5p, hsa-miR-7153-3p, hsa-miR-6804-5p, hsa-let-7e-5p, hsa-miR-676-3p, hsa-miR-548ae-3p, hsa-miR-6744-3p, hsa-miR-4784, hsa-miR-148b-3p, hsa-miR-3662, hsa-miR-4667-3p, hsa-miR-1-3p, hsa-miR-3916, hsa-miR-4434, hsa-miR-877-5p, hsa-miR-4756-3p, hsa-let-7i-3p, hsa-miR-6758-5p, hsa-miR-365b-3p, hsa-miR-136-5p, hsa-miR-6511b-5p,
hsa-miR-199b-3p, hsa-miR-6738-5p, hsa-miR-374a-5p, hsa-miR-548c-3p, hsa-miR-548av-3p, hsa-miR-4709-3p, hsa-miR-4518, hsa-miR-2682-5p, hsa-miR-5009-3p, hsa-miR-1304-5p, hsa-miR-4659b-3p, hsa-miR-6817-3p, hsa-miR-4524b-3p, hsa-miR-7974, hsa-miR-6124, hsa-miR-206, hsa-miR-876-5p, hsa-miR-548h-3p, hsa-miR-4804-3p, hsa-miR-330-5p, hsa-miR-1248, hsa-miR-412-3p, hsa-miR-5587-5p, hsa-miR-329-3p, hsa-miR-4752,
hsa-miR-455-3p, hsa-miR-6733-3p, hsa-miR-3192-5p, hsa-miR-335-5p, hsa-miR-6766-5p, hsa-miR-6780b-5p, hsa-miR-23b-3p, hsa-miR-6747-3p, hsa-miR-155-5p, hsa-miR-493-5p, hsa-miR-4720-5p, hsa-miR-223-5p, hsa-miR-6502-3p, hsa-miR-6732-5p, hsa-miR-1911-5p, hsa-miR-570-3p, hsa-miR-920, hsa-miR-4699-3p, hsa-miR-191-5p, hsa-miR-548ah-5p, hsa-miR-378e, hsa-miR-1304-3p, hsa-miR-548z, hsa-miR-4298, hsa-miR-1587,
hsa-miR-648, hsa-miR-21-5p, hsa-miR-29b-2-5p, hsa-miR-8062, hsa-miR-3616-3p, hsa-miR-4446-3p, hsa-miR-3646, hsa-miR-509-5p, hsa-miR-3151-5p, hsa-miR-4725-3p, hsa-miR-5586-3p, hsa-miR-4787-5p, hsa-miR-654-5p, hsa-miR-5688, hsa-miR-6737-5p, hsa-miR-6068, hsa-miR-1537-5p, hsa-miR-6791-3p, hsa-miR-1278, hsa-miR-181d-5p, hsa-miR-545-3p, hsa-miR-582-3p, hsa-miR-6753-5p, hsa-miR-520f-3p, hsa-miR-3159,
hsa-miR-4468, hsa-miR-7113-5p, hsa-miR-744-3p, hsa-miR-211-5p, hsa-miR-6887-5p, hsa-miR-6722-5p, hsa-miR-6793-3p, hsa-miR-1287-5p, hsa-miR-7109-5p, hsa-miR-4682, hsa-miR-500a-5p, hsa-miR-143-5p, hsa-miR-4276, hsa-miR-3925-3p, hsa-miR-4433a-5p, hsa-miR-101-3p, hsa-miR-122-5p, hsa-miR-6822-3p, hsa-miR-124-5p, hsa-miR-4436b-3p, hsa-miR-25-3p, hsa-miR-4730, hsa-miR-376a-3p, hsa-miR-3127-3p, hsa-miR-922,
hsa-miR-889-5p, hsa-miR-4675, hsa-miR-7978, hsa-miR-6799-5p, hsa-miR-6790-5p, hsa-miR-495-5p, hsa-miR-1293, hsa-miR-523-5p, hsa-miR-4789-3p, hsa-miR-3165, hsa-miR-525-3p, hsa-miR-6500-5p, hsa-miR-6845-3p, hsa-miR-4662a-3p, hsa-miR-6836-3p, hsa-miR-5008-5p, hsa-miR-652-3p, hsa-miR-4725-5p, hsa-miR-449c-5p, hsa-miR-6730-5p, hsa-miR-6816-3p, hsa-miR-5682, hsa-miR-615-3p, hsa-miR-5590-3p, hsa-miR-7156-5p,
hsa-miR-499b-3p, hsa-miR-7154-3p, hsa-miR-3909, hsa-miR-1266-5p, hsa-miR-6821-3p, hsa-miR-7160-3p, hsa-miR-296-3p, hsa-miR-198, hsa-miR-127-5p, hsa-miR-376b-3p, hsa-miR-6772-5p, hsa-miR-4514, hsa-miR-6818-5p, hsa-miR-215-3p, hsa-miR-5690, hsa-miR-4658, hsa-miR-4538, hsa-miR-3529-3p, hsa-miR-423-5p, hsa-miR-6756-3p, hsa-miR-6877-5p, hsa-miR-1273h-5p, hsa-miR-4436b-5p, hsa-miR-4656, hsa-miR-583,
hsa-miR-4756-5p, hsa-miR-762, hsa-miR-3606-5p, hsa-miR-6734-3p, hsa-miR-4786-3p, hsa-miR-3667-3p, hsa-miR-363-3p, hsa-miR-1237-5p, hsa-miR-887-5p, hsa-miR-3975, hsa-miR-27b-5p, hsa-miR-4493, hsa-miR-6887-3p, hsa-miR-1277-5p, hsa-miR-1301-3p, hsa-miR-4700-5p, hsa-miR-19b-2-5p, hsa-miR-6739-5p, hsa-miR-548aw, hsa-miR-3924, hsa-miR-3144-5p, hsa-miR-8485, hsa-miR-3198, hsa-miR-329-5p, hsa-miR-7-1-3p,
hsa-miR-4536-5p, hsa-miR-4492, hsa-miR-6499-3p, hsa-miR-4648, hsa-miR-125b-2-3p, hsa-miR-452-3p, hsa-miR-6086, hsa-miR-376c-5p, hsa-miR-342-5p, hsa-miR-5582-3p, hsa-miR-646, hsa-miR-2110, hsa-miR-4500, hsa-miR-6746-5p, hsa-miR-451b, hsa-miR-939-5p, hsa-miR-518c-5p, hsa-miR-548av-5p, hsa-miR-92a-3p, hsa-miR-3622a-3p, hsa-miR-548t-3p, hsa-miR-2681-3p, hsa-miR-6719-3p, hsa-miR-4697-3p, hsa-miR-6766-3p,
hsa-miR-205-3p, hsa-miR-623, hsa-miR-377-5p, hsa-miR-4647, hsa-miR-6862-3p, hsa-miR-7150, hsa-miR-548bb-3p, hsa-miR-196a-5p, hsa-miR-6505-5p, hsa-miR-4271, hsa-miR-204-5p, hsa-miR-4633-3p, hsa-miR-876-3p, hsa-miR-4635, hsa-miR-877-3p, hsa-miR-577, hsa-miR-539-5p, hsa-miR-376c-3p, hsa-miR-3129-3p, hsa-miR-6782-5p, hsa-miR-4645-5p, hsa-miR-1909-3p, hsa-miR-30c-5p, hsa-miR-4310, hsa-miR-4292,
hsa-miR-193b-5p, hsa-miR-6770-3p, hsa-miR-6742-5p, hsa-miR-7850-5p, hsa-miR-6727-3p, hsa-miR-1275, hsa-miR-497-5p, hsa-miR-4284, hsa-miR-328-3p, hsa-miR-4783-5p, hsa-miR-4311, hsa-miR-3153, hsa-miR-302a-5p, hsa-miR-4757-5p, hsa-miR-1262, hsa-miR-5685, hsa-miR-490-5p, hsa-miR-6514-3p, hsa-miR-660-3p, hsa-miR-18a-3p, hsa-miR-514b-3p, hsa-miR-3929, hsa-miR-4306, hsa-miR-6731-3p, hsa-miR-33a-3p,
hsa-miR-4457, hsa-miR-7111-5p, hsa-miR-320c, hsa-miR-6829-3p, hsa-miR-593-3p, hsa-miR-216b-3p, hsa-miR-512-3p, hsa-miR-5589-3p, hsa-miR-4534, hsa-miR-1260a, hsa-miR-6895-3p, hsa-miR-26a-1-3p, hsa-miR-601, hsa-miR-6071, hsa-miR-6838-5p, hsa-miR-7-2-3p, hsa-miR-4269, hsa-miR-6729-5p, hsa-miR-133b, hsa-miR-5589-5p, hsa-miR-6778-3p, hsa-miR-7158-3p, hsa-miR-548l, hsa-miR-1229-5p, hsa-miR-653-5p,
hsa-miR-4453, hsa-miR-6780a-5p, hsa-miR-4696, hsa-miR-5693, hsa-miR-542-3p, hsa-miR-135b-5p, hsa-miR-3680-3p, hsa-miR-218-2-3p, hsa-miR-6890-3p, hsa-miR-6785-5p, hsa-miR-22-5p, hsa-miR-942-3p, hsa-miR-519e-5p, hsa-miR-551b-5p, hsa-miR-3133, hsa-miR-510-5p, hsa-miR-6857-3p, hsa-miR-608, hsa-miR-8059, hsa-miR-6131, hsa-miR-4426, hsa-miR-4778-5p, hsa-miR-4495, hsa-miR-524-5p, hsa-miR-7151-3p,
hsa-miR-7114-5p, hsa-miR-30d-3p, hsa-miR-501-5p, hsa-miR-607, hsa-miR-7852-3p, hsa-miR-1197, hsa-miR-502-3p, hsa-miR-130b-5p, hsa-miR-5587-3p, hsa-miR-6837-5p, hsa-miR-544a, hsa-miR-3616-5p, hsa-miR-606, hsa-miR-6808-5p, hsa-miR-508-3p, hsa-miR-6501-5p, hsa-miR-7155-5p, hsa-miR-516b-3p, hsa-miR-3976, hsa-miR-483-5p, hsa-miR-4797-5p, hsa-miR-181a-5p, hsa-miR-6796-3p, hsa-miR-6893-3p, hsa-miR-4723-5p,
hsa-miR-3126-5p, hsa-miR-5681a, hsa-miR-548ax, hsa-miR-3937, hsa-miR-4665-5p, hsa-miR-671-5p, hsa-miR-31-3p, hsa-miR-4731-3p, hsa-miR-103a-2-5p, hsa-miR-4769-5p, hsa-miR-23a-3p, hsa-miR-4758-5p, hsa-miR-105-5p, hsa-miR-1296-5p, hsa-miR-892a, hsa-miR-372-5p, hsa-miR-520g-5p, hsa-miR-4649-5p, hsa-miR-130b-3p, hsa-miR-6823-5p, hsa-miR-449b-5p, hsa-miR-4487, hsa-miR-27a-3p, hsa-miR-324-5p, hsa-miR-106b-3p,
hsa-miR-664b-5p, hsa-miR-5011-5p, hsa-miR-6834-5p, hsa-miR-152-3p, hsa-miR-3149, hsa-miR-1208, hsa-miR-3941, hsa-miR-6819-3p, hsa-miR-8054, hsa-miR-3179, hsa-miR-2276-3p, hsa-miR-3191-3p, hsa-miR-26a-5p, hsa-miR-6776-3p, hsa-miR-4646-5p, hsa-miR-203b-3p, hsa-miR-637, hsa-miR-301a-3p, hsa-miR-3187-3p, hsa-miR-450a-1-3p, hsa-miR-1296-3p, hsa-miR-4489, hsa-miR-615-5p, hsa-miR-301b-3p, hsa-miR-1913,
hsa-miR-589-3p, hsa-miR-5194, hsa-miR-1184, hsa-miR-766-5p, hsa-miR-6715b-5p, hsa-miR-603, hsa-miR-106a-5p, hsa-miR-6734-5p, hsa-miR-4517, hsa-miR-200c-3p, hsa-miR-19b-1-5p, hsa-miR-4330, hsa-miR-3918, hsa-miR-6509-3p, hsa-miR-3606-3p, hsa-miR-4780, hsa-miR-219b-5p, hsa-miR-7162-3p, hsa-miR-30b-3p, hsa-miR-943, hsa-miR-208a-5p, hsa-miR-3158-5p, hsa-miR-643, hsa-miR-6807-5p, hsa-miR-504-3p,
hsa-miR-6744-5p, hsa-miR-183-5p, hsa-miR-17-5p, hsa-miR-203a-3p, hsa-miR-519d-5p, hsa-miR-382-3p, hsa-miR-95-5p, hsa-miR-4672, hsa-miR-6819-5p, hsa-miR-3678-3p, hsa-miR-6797-5p, hsa-miR-548f-5p, hsa-miR-4793-5p, hsa-miR-199a-5p, hsa-miR-6848-3p, hsa-miR-6815-5p, hsa-miR-6773-3p, hsa-miR-21-3p, hsa-miR-4796-3p, hsa-miR-3160-3p, hsa-miR-526a-5p, hsa-miR-4768-3p, hsa-miR-6739-3p, hsa-miR-4691-3p, hsa-miR-4639-5p,
hsa-miR-6852-3p, hsa-miR-631, hsa-miR-1295b-3p, hsa-miR-6754-5p, hsa-miR-196a-3p, hsa-miR-125b-5p, hsa-miR-541-3p, hsa-miR-1324, hsa-miR-6133, hsa-miR-4295, hsa-miR-7106-5p, hsa-miR-6772-3p, hsa-miR-302a-3p, hsa-miR-486-5p, hsa-miR-4687-5p, hsa-miR-4644, hsa-miR-6805-5p, hsa-miR-6827-3p, hsa-miR-514a-3p, hsa-miR-6879-3p, hsa-miR-4669, hsa-miR-378h, hsa-miR-6507-3p, hsa-miR-371b-5p, hsa-miR-548ba,
hsa-miR-6745, hsa-miR-212-3p, hsa-miR-3611, hsa-miR-34a-5p, hsa-miR-5196-5p, hsa-miR-363-5p, hsa-miR-466, hsa-miR-106a-3p, hsa-miR-585-5p, hsa-miR-642a-5p, hsa-miR-6717-5p, hsa-miR-3157-5p, hsa-miR-1910-3p, hsa-miR-892c-5p, hsa-miR-944, hsa-miR-205-5p, hsa-miR-5684, hsa-miR-411-5p, hsa-miR-200b-3p, hsa-miR-95-3p, hsa-miR-4757-3p, hsa-miR-769-3p, hsa-miR-4722-5p, hsa-miR-3136-5p, hsa-miR-26b-5p,
hsa-miR-6748-3p, hsa-miR-548x-3p, hsa-miR-619-5p, hsa-miR-6857-5p, hsa-miR-4451, hsa-miR-4488, hsa-miR-96-5p, hsa-miR-651-3p, hsa-miR-6764-3p, hsa-miR-6748-5p, hsa-miR-3184-5p, hsa-miR-570-5p, hsa-miR-6776-5p, hsa-miR-4430, hsa-miR-10b-3p, hsa-miR-3163, hsa-miR-3663-5p, hsa-miR-6736-5p, hsa-miR-422a, hsa-miR-3150b-3p, hsa-miR-582-5p, hsa-miR-647, hsa-miR-3913-5p, hsa-miR-520g-3p, hsa-miR-597-5p,
hsa-miR-6877-3p, hsa-miR-5787, hsa-miR-5006-3p, hsa-miR-548at-3p, hsa-miR-4772-3p, hsa-miR-4722-3p, hsa-miR-191-3p, hsa-let-7c-3p, hsa-miR-378a-3p, hsa-miR-219a-5p, hsa-miR-6828-5p, hsa-miR-19a-5p, hsa-miR-6872-3p, hsa-miR-934, hsa-miR-4662a-5p, hsa-miR-2467-5p, hsa-miR-7-5p, hsa-miR-8065, hsa-miR-548ag, hsa-miR-3928-3p, hsa-miR-208b-5p, hsa-miR-20b-3p, hsa-miR-6760-3p, hsa-miR-302e, hsa-miR-502-5p,
hsa-miR-3171, hsa-miR-6501-3p, hsa-miR-4793-3p, hsa-miR-6126

microRNA set: vesicle (GO:0031982)
